Curated Gene Ontology annotations of one organism
Evidence codes: ISS sequence or structural similarity

protein serine kinase activity (molecular function, GO:0106310)
- hog1 (Mitogen-activated protein kinase hog1): enables, ISS

Organism: Aspergillus glaucus
